mir659
Homo sapiens, Harmonizome dataset GeneRIF Biological Term Annotations

microRNA 659. microRNAs (miRNAs) are short (20-24 nt) non-coding RNAs that are involved in post-transcriptional regulation of gene expression in multicellular organisms by affecting both the stability and translation of mRNAs. miRNAs are transcribed by RNA polymerase II as part of capped and polyadenylated primary transcripts (pri-miRNAs) that can be either protein-coding or non-coding. The primary transcript is cleaved by the Drosha ribonuclease III enzyme to produce an approximately 70-nt stem-loop precursor miRNA (pre-miRNA), which is further cleaved by the cytoplasmic Dicer ribonuclease to generate the mature miRNA and antisense miRNA star (miRNA*) products. The mature miRNA is incorporated into a RNA-induced silencing complex (RISC), which recognizes target mRNAs through imperfect base pairing with the miRNA and most commonly results in translational inhibition or destabilization of the target mRNA. The RefSeq represents the predicted microRNA stem-loop. [provided by RefSeq, Sep 2009] (NCBI Entrez Gene Database, 724029)

Set type: biological term
Association: gene-biological term associations from literature-supported statements describing functions of genes
Measurement: association by literature curation

Genes (3):
MIR659, TARDBP, GRN
